Organism: Homo sapiens
Source: Harmonizome dataset DISEASES Text-mining Gene-Disease Association Evidence Scores
Set type: disease
Association: gene-disease associations from automated text-mining of biomedical literature
Measurement: association by text-mining

Genes (25):
PMP2, METAP2, CD4, CNOT8, HSFX2, HSFX1, EMC3, CHST3, RRAS, RGMB, HES2, PEX19, IFNGR1, ENPEP, TSPO, LTF, LCT, CARTPT, MX1, DEFA5, HMGA2, LEP, CD19, FTL, FTH1

Set: microsporidiosis
An opportunistic mycosis that results_in systemic fungal infection in immunocompromised people, has_material_basis_in Microsporidia phylum members. (Human Disease Ontology, DOID_4271)
